large ribosomal subunit
Drosophila melanogaster, Gene Ontology annotations

The larger of the two subunits of a ribosome. Two sites on the ribosomal large subunit are involved in translation, namely the aminoacyl site (A site) and peptidyl site (P site).

Identifier: GO:0015934
Synonyms: ribosomal large subunit
Parent terms: is a ribosomal subunit
Child terms with annotated genes: organellar large ribosomal subunit (52); cytosolic large ribosomal subunit (54)
Aspect: cellular component
Evidence codes: IBA biological aspect of ancestor; IEA electronic annotation

Genes annotated directly (1):
- mRpL20 (mitochondrial ribosomal protein L20): part of, IBA

Genes annotated directly: part of, IEA (11):
RpL13A, mRpL22, mRpL15, RpL8, RpL10Aa, RpL17, RpL10Ab, RpL26, mRpL1, mRpL30, RpL27A

Further genes annotated to more specific terms (94):
CG6094, CRIF, mRpL10, mRpL11, mRpL12, mRpL13, mRpL14, mRpL16, mRpL17, mRpL18, mRpL19, mRpL2, mRpL21, mRpL23, mRpL24, mRpL27, mRpL28, mRpL3, mRpL32, mRpL33, mRpL34, mRpL35, mRpL36, mRpL37, mRpL38,
mRpL39, mRpL4, mRpL40, mRpL41, mRpL42, mRpL43, mRpL44, mRpL45, mRpL46, mRpL47, mRpL48, mRpL49, mRpL50, mRpL51, mRpL52, mRpL53, mRpL54, mRpL55, mRpL9, mRpS18A, mRpS30, mt:lrRNA, RpL10, RpL11, RpL12,
RpL13, RpL14, RpL15, RpL18, RpL18A, RpL19, RpL21, RpL22, RpL22-like, RpL23, RpL23A, RpL24, RpL24-like, RpL27, RpL28, RpL29, RpL3, RpL30, RpL31, RpL32, RpL34a, RpL34b, RpL35, RpL35A, RpL36,
RpL36A, RpL37-1, RpL37-2, RpL37A, RpL38, RpL39, RpL4, RpL40, RpL41, RpL5, RpL6, RpL7, RpL7-like, RpL7A, RpL9, RpLP0, RpLP0-like, RpLP1, RpLP2
